Organism: Homo sapiens
Source: Rat Genome Database disease ontology annotations
Evidence codes: EXP inferred from experiment; IAGP association of genotype and phenotype; IEA electronic annotation; IEP expression pattern

Genes annotated directly (5):
- APOA1 (apolipoprotein A1): IAGP from ClinVar PMID:25741868
- F10 (coagulation factor X): IEP PMID:22624582
- F2 (coagulation factor II, thrombin): IEP PMID:22624582
- PKP2 (plakophilin 2): IAGP from ClinVar PMID:25351510
- TTR (transthyretin): EXP from CTD PMID:10529370; IAGP from ClinVar PMID:10211412; IAGP from ClinVar PMID:12351683; 14 more

Further genes annotated to more specific terms (4):
- CLU (clusterin)
- GSN (gelsolin)
- TACSTD2 (tumor associated calcium signal transducer 2)
- TGFBI (transforming growth factor beta induced)

Disease: Familial Amyloid Polyneuropathies
Inherited disorders of the peripheral nervous system associated with the deposition of AMYLOID in nerve tissue. The different clinical types based on symptoms correspond to the presence of a variety of mutations in several different proteins including transthyretin (PREALBUMIN); APOLIPOPROTEIN A-I; and GELSOLIN.
Identifier: DOID:9001512
Synonyms: Amyloid Neuropathy Type 1; Appalachian Type Familial Amyloid Polyneuropathy; British Type Amyloid Polyneuropathy; familial amyloid neuropathies; Familial Amyloid Neuropathy, Andrade Type; Familial Amyloid Polyneuropathies
Parent terms: is a Nervous System Heredodegenerative Disorders; is a Familial Amyloidosis; is a Amyloid Neuropathies
Child terms with annotated genes: hereditary systemic amyloidosis 1 (2); lattice corneal dystrophy (4); hereditary systemic amyloidosis 3 (1)
